generalized epilepsy with febrile seizures plus 9
Saccharomyces cerevisiae S288C, Alliance of Genome Resources disease annotations

A generalized epilepsy with febrile seizures plus that has material basis in heterozygous mutation in STX1B on chromosome 16p11.2.

Identifier: DOID:0111301
Synonyms: GEFS+9; GEFS+, type 9; GEFSP9; generalised epilepsy with febrile seizures plus 9; generalised epilepsy with febrile seizures plus type 9; generalized epilepsy with febrile seizures plus, type 9
Parent terms: is a generalized epilepsy with febrile seizures plus
Evidence codes: IEA electronic annotation

Associated genes (1):
- SSO1 (syntaxin): implicated via orthology, IEA based on STX1B (Hsa)
